# Positive Regulation of Cell Cycle Process (GO:0090068)

Organism: Homo sapiens
Source: Enrichr library GO Biological Process 2026
Set type: genes annotated to a Gene Ontology biological process
Resource: http://www.geneontology.org/

Genes (121):
NUDT16, RAD21, INO80, AURKC, EDN3, CDC42, INCENP, CDCA8, CDC14A, PKP4, PRKCE, BIRC5, CDC6, RRM2B, OR1A2, CEP295, E2F7, CDC14B, DYNC1H1, EDN1, NDC80, NPM2, CDC7, TGFA, SOX15,
CUL3, DYNLT3, OPN1MW, EREG, RCC1, GPSM2, TAS1R2, CXCR5, ANKRD31, NSFL1C, PLSCR1, STIL, MAD1L1, CDC14C, KIF14, OPN1LW, CIT, PHIP, XRCC3, ATRX, AURKA, UBXN2B, ZNF16, SPAST, DYNLT1,
NUSAP1, DDX11, IL1B, TPR, OR2A4, GEN1, C11orf98, DRD3, NUP62, SIRT2, LRP5, RXFP3, PLK4, CENPV, INSR, CD28, IGF1, USP19, PLK1, RACGAP1, TAS2R13, DBF4, RHNO1, DBF4B, SMC5,
AURKB, SSTR5, NUMA1, MAP3K20, MRGPRX2, PKN2, SMC6, EGF, LEF1, EPGN, DYNLL2, INS, DYNC1LI1, PDGFRB, RHOA, SVIL, DRD2, MAP10, E2F8, MAD2L1, CSPP1, KIF23, CEP120, WIZ, SASS6,
CPAP, DYNLRB1, SPAG5, RAD18, KIF20B, RRM1, DYNC1I1, IGF2, DYNC1I2, OOEP, DMRT1, PRMT6, IL1A, BTC, CDC25B, FEN1, DYNLRB2, GIPC1, ECT2, PDGFB, DYNLL1
